# post-Golgi vesicle-mediated transport

Organism: Mus musculus
Source: Gene Ontology annotations
Aspect: biological process
Evidence codes: IBA biological aspect of ancestor; IEA electronic annotation; ISO sequence orthology; ISS sequence or structural similarity; NAS non-traceable author statement

The directed movement of substances from the Golgi to other parts of the cell, including organelles and the plasma membrane, mediated by small transport vesicles.

Genes annotated directly (10):
- Sorl1 (sortilin-related receptor, LDLR class A repeats-containing): involved in, ISS; IBA; IEA; ISO
- Scfd1 (Sec1 family domain containing 1): involved in, ISO
- Rp2 (retinitis pigmentosa 2 homolog): acts upstream of or within, ISO | involved in, IBA
- Rabif (RAB interacting factor): involved in, IBA
- Nbea (neurobeachin): involved in, NAS PMID:11102458
- Myo5a (myosin VA): involved in, ISO
- Plcb3 (phospholipase C, beta 3): involved in, ISO
- Myo1b (myosin IB): involved in, IEA; ISO
- Arl3 (ADP-ribosylation factor-like 3): acts upstream of or within, ISO
- Sorcs1 (sortilin-related VPS10 domain containing receptor 1): involved in, IBA

Further genes annotated to more specific terms (102):
Krt18, Rab14, Steap2, Vamp2, Stxbp5l, Arf1, Gga2, Exoc1, Exoc4, Ccdc22, Exoc6b, Vps35l, Ap3s1, Igf2r, Ap2m1, Golga4, Dop1b, Exoc6, Golph3l, M6pr, Rab10, Sec16a, Gga3, Rab31, Gga1,
Arfgef2, Blzf1, Gak, Rab26, Akt1, Ap1ar, Ap3s2, Rbsn, Mon2, Armh3, Gdi1, Exoc8, Ap3d1, Ap1m2, Bbs2, Sys1, Gbf1, Kif13a, Kif16b, Dop1a, Vps29, Slc30a6, Chic2, Ehd3, Optn,
Rab13, Vamp5, Wdr44, Ccdc93, Ank3, Vamp7, Coro7, Phaf1, Dnm2, Aldh7a1, Golph3, Golga7, Ap1g1, Stxbp5, Ccdc91, Vamp3, Wipi1, Sort1, Rab34, Ap4m1, Rnf115, Arfrp1, Lamp1, Prepl, Llgl1,
Rab11a, Lpar1, Vamp4, Rab11fip3, Cttn, Ap1m1, Rabep1, Klhl20, Ywhae, Amn, Laptm5, Bbs1, Ap3m1, Sptbn1, Eps15, Commd1, Cep19, Exoc2, Ankfy1, Nsf, Macf1, Ap3m2, Vti1a, Tm9sf4, Vti1b,
Cln3, Llgl2

Identifier: GO:0006892
Synonyms: post-Golgi transport
Parent terms: is a Golgi vesicle transport
Child terms with annotated genes: Golgi to plasma membrane transport (66); Golgi to endosome transport (18); Golgi to vacuole transport (24)
